Transmembrane guanylate cyclases (GUCY2)
Homo sapiens, HGNC gene groups

Membrane bound guanylyl cyclases include an external ligand-binding domain (e.g., for peptide hormones such as BNP and ANP), a transmembrane domain, and an internal catalytic domain homologous to adenylate cyclases.

Identifier: HGNC group 343
Parent terms: subgroup of Guanylate cyclases (GUCY)

Members (7):
GUCY2C, GUCY2D, GUCY2EP, GUCY2F, GUCY2GP, NPR1, NPR2
